# MYOD1 human tf ARCHS4 coexpression

Organism: Homo sapiens
Source: Enrichr library ARCHS4 TFs Coexp
Set type: genes whose expression correlates most with the named gene across public RNA-seq samples
Resource: http://amp.pharm.mssm.edu/archs4

Genes (299):
LMCD1, SAMD4A, SRL, DES, MYL11, LRRC30, HSPB3, KBTBD12, PEBP4, YBX3, CAP2, CACNG6, LMOD2, PPP1R3A, PFKFB1, NMRK2, PLCD4, LRRC20, ITGB1BP2, ADSS1, TMEM38A, PPP1R1A, SGCD, CLIC5, KLHL31,
HSPB7, CMYA5, TMOD4, ABRA, CASQ2, DUSP13B, ANKRD23, MYL4, LDB3, STAC3, AC013461.1, TTN, GYS1, LRRC2, ASB11, FHL1, ART1, TRDN, MYOT, MYOZ3, RPL7P3, RASA4B, HSPB2, CHRNG, TRIM55,
NT5C1A, DDIT4L, ENO3, RTN2, DMPK, FXYD1, FABP3, MYPN, DUSP26, XIRP2, CACNG1, SYNM, STBD1, TRIM54, CKM, RNF123, ART3, ABLIM2, SETD7, UCP3, OBSCN, ITIH6, ACTN2, ENDOG, RAPSN,
MYO18A, MYOG, MSS51, CAPN3, JPH2, SPEG, CKMT2, PHYH, CACNA1S, SH3BGR, CSRP3, HHATL, MACROD1, ITGA7, MYH2, SIRT2, KBTBD13, SCN1B, COX7A1, MYH1, KLHL30, PGM1, GPD1L, PDLIM3, PHKG1,
RP11-451G4.2, AMPD1, MYL3, SGCA, PLPP7, BTBD1, SYNPO, TNNI1, ACHE, ACTA1, PPDPFL, APOBEC2, RPS5, ATP1B4, CIMIP2B, NRAP, TRIM63, RYR1, CLCN1, FBXO40, MYOM2, TNNT3, HEYL, DEPTOR, RAD23A,
UNC45B, DOK7, SMTNL2, ZBTB47, ASB10, SYPL2, CACNB1, KIF1C, CAND2, BIN1, TRIM7, MYL2, PKIA, HSPB2-C11orf52, NEB, COQ8A, SIX1, FBXO32, DHRS7C, KLHL38, RPL3L, CA3, ATP2A1, IL17D, DCAF6,
MYOZ2, KCNJ12, KLHL41, TNNC2, HOXC10, MYF6, SLN, AFAP1L1, TPM2, SNTA1, FBP2, NEXN, CFL2, CALML6, FITM1, FHL3, DYRK1B, TBX15, SLC25A4, AC007325.4, MAMSTR, KLHL34, JPH1, TEAD4, VGLL2,
SMPX, USP13, EEF1A2, ASB15, MAPK12, PGAM2, SVIL, MYOZ1, OGDH, RP1-302G2.5, KRT40, MYBPC2, HSPB8, IDH2, FYCO1, TCAP, PTP4A3, MYOM3, ZNF106, PACSIN3, TXLNB, TACC2, PPP2R3B, C10orf71, KCNS3,
ASB12, DNASE1L1, P2RX6, ACTC1, CASQ1, KLHL40, CH17-472G23.4, SYNPO2L, PRKACA, PROB1, SMOC2, IP6K3, SRPK3, STYXL2, ASB5, TNNC1, HJV, SMCO1, XIRP1, PYGM, SHD, TMEM52, CDH15, TNNT1, NFE2L1,
RP11-64B16.2, ATP2A2, SYNPO2, SHISA4, MYBPH, PADI2, RP11-766F14.2, PRKAG3, CHRNA10, MYOM1, RBM24, RRAD, HRC, ASB2, ANKRD2, MLIP, PDE4DIP, SGCG, SBK2, GAMT, LDHD, CHRNA1, KCNJ11, MYH7, AK1,
CYB5R1, TCEA3, CORO6, AGL, FLNC, FBXO10, ACO2, MYO18B, CHRNB1, TNNI2, MYMK, FNDC5, LRRC39, SMYD1, LRRC38, ALPK3, WI2-1896O14.1, POPDC3, S100A1, PPP1R3C, YIPF7, PHKA1, RHOBTB1, COQ10A, HSPB6,
ADPRHL1, MYBPC1, SCN4A, ACTN3, OTOR, SMTNL1, PERM1, PPP1R27, SPTB, COX6A2, LBX1, DUSP29, LRRC14B, MYL1, TMEM233, SEMA6C, NIPSNAP2, CAV3, MB, PFKM, MUSTN1, IDI2, MYLK2, MYADML2
